ammonium import across plasma membrane
Rattus norvegicus, Gene Ontology annotations

The directed movement of an ammonium ion from outside of a cell, across the plasma membrane and into the cytosol.

Identifier: GO:0140157
Parent terms: is a ammonium transmembrane transport; is a inorganic cation import across plasma membrane
Aspect: biological process
Evidence codes: IDA direct assay; IEA electronic annotation; ISO sequence orthology

Genes annotated directly (1):
- Aqp8 (aquaporin 8): involved in, IDA PMID:16624991; IDA PMID:17189259; IEA; ISO
